Cell type: Epithelial progenitor cell, Alveolus
Species: Mus musculus
Database: CellMarker 2.0
Cell Ontology: CL:0000158
Papers: Organoids Model Transcriptional Hallmarks of Oncogenic KRAS Activation in Lung Epithelial Progenitor Cells. Cell stem cell 2020 (PMID 32891189)
Tissue: Alveolus
Condition: normal

Marker genes (1):
- Tm4sf1 (transmembrane 4 superfamily member 1): experiment (PMID 32891189)
